bronchus carcinoma
Mus musculus, Alliance of Genome Resources disease annotations

A bronchus cancer that has material basis in epithelial cells.

Identifier: DOID:3904
Synonyms: BC - bronchogenic carcinoma; Bronchial Carcinoma; bronchial carcinomas; Bronchogenic Carcinoma; bronchogenic carcinomas
Parent terms: is a bronchus cancer; is a carcinoma
Child terms with annotated genes: lung non-small cell carcinoma (410); lung small cell carcinoma (46)
Further genes annotated only to more specific terms: 420
Evidence codes: IEA electronic annotation

Associated genes (6):
- Gstp1 (glutathione S-transferase, pi 1): marker via orthology, IEA based on GSTP1 (Hsa)
- Gstp2 (glutathione S-transferase, pi 2): marker via orthology, IEA based on GSTP1 (Hsa)
- Gstp3 (glutathione S-transferase pi 3): marker via orthology, IEA based on GSTP1 (Hsa)
- Icam1 (intercellular adhesion molecule 1): marker via orthology, IEA based on ICAM1 (Hsa)
- Il10 (interleukin 10): marker via orthology, IEA based on IL10 (Hsa)
- Il1rn (interleukin 1 receptor antagonist): marker via orthology, IEA based on IL1RN (Hsa)
